Gene list: PC(20:3(5Z,8Z,11Z)/20:1(11Z))
Species: Homo sapiens
Database: Harmonizome dataset HMDB Metabolites of Enzymes
Link: http://www.hmdb.ca/metabolites/HMDB08374
Set type: metabolite
Association: protein-metabolite associations by manual literature curation
Measurement: association by literature curation

Genes (77):
- ABCB4 (ATP binding cassette subfamily B member 4)
- APOA5 (apolipoprotein A5)
- ARFGAP1 (ARF GTPase activating protein 1)
- ATP10A (ATPase phospholipid transporting 10A (putative))
- ATP10B (ATPase phospholipid transporting 10B (putative))
- ATP10D (ATPase phospholipid transporting 10D (putative))
- ATP11A (ATPase phospholipid transporting 11A)
- ATP11B (ATPase phospholipid transporting 11B (putative))
- ATP11C (ATPase phospholipid transporting 11C (ATP11C blood group))
- ATP8A1 (ATPase phospholipid transporting 8A1)
- ATP8A2 (ATPase phospholipid transporting 8A2)
- ATP8B1 (ATPase phospholipid transporting 8B1)
- ATP8B2 (ATPase phospholipid transporting 8B2)
- ATP8B3 (ATPase phospholipid transporting 8B3)
- ATP8B4 (ATPase phospholipid transporting 8B4 (putative))
- ATP9A (ATPase phospholipid transporting 9A)
- BDH1 (3-hydroxybutyrate dehydrogenase 1)
- CEPT1 (choline/ethanolamine phosphotransferase 1)
- CHKA (choline kinase alpha)
- CHPT1 (choline phosphotransferase 1)
- CLC (Charcot-Leyden crystal galectin)
- LCAT (lecithin-cholesterol acyltransferase)
- LPCAT1 (lysophosphatidylcholine acyltransferase 1)
- LPCAT2 (lysophosphatidylcholine acyltransferase 2)
- LPCAT3 (lysophosphatidylcholine acyltransferase 3)
- LRAT (lecithin retinol acyltransferase)
- LYPLA1 (lysophospholipase 1)
- LYPLA2 (lysophospholipase 2)
- MOGAT2 (monoacylglycerol O-acyltransferase 2)
- PCTP (phosphatidylcholine transfer protein)
- PCYT1A (phosphate cytidylyltransferase 1A, choline)
- PCYT1B (phosphate cytidylyltransferase 1B, choline)
- PEBP1 (phosphatidylethanolamine binding protein 1)
- PEBP4 (phosphatidylethanolamine binding protein 4)
- PEMT (phosphatidylethanolamine N-methyltransferase)
- PITPNA (phosphatidylinositol transfer protein alpha)
- PITPNB (phosphatidylinositol transfer protein beta)
- PITPNM1 (phosphatidylinositol transfer protein membrane associated 1)
- PITPNM2 (phosphatidylinositol transfer protein membrane associated 2)
- PITPNM3 (PITPNM family member 3)
- PLA2G10 (phospholipase A2 group X)
- PLA2G12A (phospholipase A2 group XIIA)
- PLA2G12B (phospholipase A2 group XIIB)
- PLA2G15 (phospholipase A2 group XV)
- PLA2G1B (phospholipase A2 group IB)
- PLA2G2A (phospholipase A2 group IIA)
- PLA2G2C (phospholipase A2 group IIC)
- PLA2G2D (phospholipase A2 group IID)
- PLA2G2E (phospholipase A2 group IIE)
- PLA2G2F (phospholipase A2 group IIF)
- PLA2G3 (phospholipase A2 group III)
- PLA2G4A (phospholipase A2 group IVA)
- PLA2G4B (phospholipase A2 group IVB)
- PLA2G4C (phospholipase A2 group IVC)
- PLA2G4D (phospholipase A2 group IVD)
- PLA2G4E (phospholipase A2 group IVE)
- PLA2G4F (phospholipase A2 group IVF)
- PLA2G5 (phospholipase A2 group V)
- PLA2G6 (phospholipase A2 group VI)
- PLB1 (phospholipase B1)
- PLCD3 (phospholipase C delta 3)
- PLD1 (phospholipase D1)
- PLD2 (phospholipase D2)
- PLD3 (phospholipase D family member 3)
- PLD4 (phospholipase D family member 4)
- PLD6 (phospholipase D family member 6)
- PLSCR1 (phospholipid scramblase 1)
- PLSCR2 (phospholipid scramblase 2)
- PLSCR3 (phospholipid scramblase 3)
- PLSCR4 (phospholipid scramblase 4)
- PLSCR5 (phospholipid scramblase family member 5)
- PLTP (phospholipid transfer protein)
- PNPLA6 (patatin like domain 6, lysophospholipase)
- PTDSS1 (phosphatidylserine synthase 1)
- SCGB1A1 (secretoglobin family 1A member 1)
- SGMS1 (sphingomyelin synthase 1)
- SGMS2 (sphingomyelin synthase 2)
